glandular epithelial cell development
Danio rerio, ZFIN single-gene phenotypes, by affected structure or process

The process whose specific outcome is the progression of a glandular epithelial cell over time, from its formation to the mature structure. A glandular epithelial cell is a columnar/cuboidal epithelial cell is a cell found in a two dimensional sheet with a free surface exposed to the lumen of a gland.

Identifier: GO:0002068
Parent terms: is a columnar/cuboidal epithelial cell development; part of glandular epithelial cell differentiation
Aspect: biological process

Genes whose perturbation gives this phenotype (1):
- stk11 (serine/threonine kinase 11): (heterochronic) WT + MO2-stk11 ZDB-PUB-101011-52
